2-alkenal reductase [NAD(P)H] activity
Xenopus tropicalis, Gene Ontology annotations

Catalysis of the reaction: n-alkanal + NAD(P)+ = alk-2-enal + NAD(P)H + H+.

Identifier: GO:0032440
Synonyms: 2-alkenal reductase [NAD(P)+] activity
Parent terms: is a oxidoreductase activity, acting on the CH-CH group of donors, NAD or NADP as acceptor
Aspect: molecular function
Evidence codes: IEA electronic annotation

Genes annotated directly: enables, IEA (4):
- ptgr1.3 (prostaglandin reductase 1, gene 3)
- ptgr1 (prostaglandin reductase 1, gene 1)
- ptgr1.2 (prostaglandin reductase 1, gene 2)
- ptgr1.4 (prostaglandin reductase 1, gene 4)
